miR-499a-5p (seed UAAGACU)
Homo sapiens, TargetScanHuman 8.0

Members: hsa-miR-499a-5p UUAAGACUUGCAGUGAUGUUU

Method: default predictions from seed matches in 3' UTRs; a lower score predicts stronger repression

Cumulative weighted context++ score -0.4 or lower (27):
PFN2, ARGLU1, EPB41L2, SCRG1, CD38, H2AZ1, NRARP, VAV3, P4HA1, LIN28B, UBE2V2, ZNF24, INIP, MRPS35, ZNRF2, RRAGB, RAB5C, HNRNPC, SINHCAF, ARMC2, FNBP4, DUSP11, ELAVL4, POLB, SLC30A4,
OSBPL1A, H3-3B

Score from -0.4 to -0.2 (81):
MTX3, PEDS1-UBE2V1, PACS2, RIMS1, STAT1, CDK14, RSBN1, PRR18, LCOR, EML4, FAM168B, ADPRH, PPIL4, KDM7A, SLC25A12, UBE2NL, FOXP2, IMPG2, AHCYL1, SOX5, DCP2, PURB, SHCBP1, E2F3, KPNA3,
QKI, RNF114, SRSF4, ARID2, CACNB2, UBE2V1, RYBP, YIPF6, MED7, PTP4A1, SEC11A, TSPAN3, MYEF2, SOX6, EDAR, SOX4, NOCT, CDKN1A, CDCA7, CLDN11, ABI1, C5orf24, LRRC8C, REEP1, PDCD4,
TESK2, SOS2, KLF7, MYLK, PTBP2, LAMP3, RTKN2, SCRN1, FGF2, IRX5, ERO1A, CSNK1G1, STC1, IRF2BPL, RALYL, APC, RCAN3, PPP3CA, NIPAL1, FAM76A, MAPK6, FAXC, AP3S1, MSI2, WWC2,
SYBU, PEDS1, GPR180, KLHL42, PTAR1, PRKAR1A

Score weaker than -0.2, or not scored (313):
ABAT, ABCB7, ACBD5, ACVR2B, ADAM10, ADCYAP1, AEBP2, AGO3, AKR1D1, ANKRD13C, ANKRD40, ANKS1B, AP1G1, ARID5B, ASB7, ATAD1, ATF2, ATRN, AURKA, AZIN2, BCL11B, BHLHE41, BNC2, BTG1, C1D,
C2CD2, C6orf120, CAMTA2, CAPN7, CCDC50, CCDC71L, CDC27, CDC6, CDCA4, CDH2, CDK13, CDK19, CDK6, CDYL2, CELF1, CELSR1, CFL2, CHD9, CHL1, CHSY3, CISD2, CLYBL, CMC1, CMIP, CNOT6L,
CNTN5, CNTNAP2, CNTNAP5, COL4A3, COLQ, COMMD2, COMT, CPSF2, CREBZF, CRP, CSRNP3, DCAF12, DCC, DCUN1D1, DCUN1D5, DDX3X, DDX3Y, DDX4, DENND4C, DERL2, DGCR8, DLD, DNAJB2, DNAL1, DNM1L,
DSN1, DYRK2, EBF1, EEA1, EEIG2, EFNB1, EIF3J, EIF4A2, EIF4E, EIF4E3, EIF4G2, EIF5, ELAVL2, ELMOD2, ENAH, EPHA3, EPHA5, ESRRG, ETS1, EVI5, EYA4, FAM110B, FAM131B, FAM168A, FAM204A,
FAM217B, FBXL3, FBXL4, FBXO42, FBXW7, FEM1C, FGF9, FKBP5, FNDC3A, FNIP1, FNIP2, FOXG1, FOXO4, FUBP3, FUT9, FYN, FZD4, FZD8, GABRA1, GATA4, GJA9, GLYR1, GMFB, GPBP1, GPC6,
GREB1, GXYLT1, HAUS6, HIC2, HLCS, HNRNPA2B1, HOOK3, HOXD10, HOXD9, HP1BP3, HSPA4, HSPA4L, IFFO2, IKZF2, IKZF5, IL1RAPL1, INO80, INSIG1, INSR, ITGBL1, JADE1, JAG1, JPH1, KCNN3, KCTD16,
KIAA1614, KIF26B, KIF3C, KIF5B, KLHL15, LARP4B, LIMS1, LMCD1, LMNB2, LMX1A, LRCH2, LRIG2, LRP6, LRP8, LRRC8A, LRRTM1, MAP3K2, MAPRE2, MARCKS, MED13, MEIS1, MICOS10, MINDY2, MMP16, MSH6,
MSL1, MTDH, MTMR3, MYCBP, MYH10, NAV2, NLK, NOL4L, NOVA1, NRIP1, NUP88, ORC2, PAIP2B, PANK1, PAPOLA, PBRM1, PCDH7, PCYOX1, PDE10A, PDE3B, PIP5K1C, PLXNC1, POGZ, PPFIA2, PPM1D,
PPP3CB, PPP6C, PRKAA2, PRKAB2, PRMT3, PROSER2, PSD3, PTBP3, PTEN, PTPDC1, PTPN4, PTPRG, RAB11FIP4, RAB21, RAB22A, RAB3C, RAD54L2, RANBP9, RASGRP3, RBM12, RBMS3, RELCH, RFX7, RMND5B, RNF115,
RNF145, RNF152, RNF220, RNF44, SAMD8, SATB1, SCN2B, SCN4A, SDC2, SEC62, SECISBP2L, SERTAD2, SETBP1, SGIP1, SH3BGRL2, SH3BP5, SH3KBP1, SHISA6, SIX1, SLC12A2, SLC24A2, SLC35F1, SLC41A1, SLC45A4, SLC66A3,
SLC7A6, SLC8A3, SMC6, SMIM15, SNRK, SNX2, SORL1, SPNS2, SPRED1, SRCIN1, SRGAP2, SRPK2, ST3GAL6, STAU2, STEAP2, SYAP1, SYT1, TACC1, TANC1, TARDBP, TBC1D15, TBC1D22B, TCF12, TGFBR1, THRA,
THRB, TLE4, TMBIM6, TMEM178B, TOP1, TOX3, TRERF1, TRIM13, TRIM67, TSHZ2, TSPAN12, TSPAN6, UBE2N, UBE2W, UBN1, UBN2, USP24, USP47, VCPIP1, VGLL2, VKORC1L1, WDR41, WDR82, XKR4, XRN1,
YBX1, YIPF4, YY1, ZBTB10, ZDHHC13, ZDHHC2, ZEB2, ZIC3, ZNF19, ZNF280C, ZNF281, ZNF518B, ZSWIM6
